Organism: Homo sapiens
Source: RegNetwork

Targets (3):
- EXOSC10 (exosome component 10)
- ATXN1 (ataxin 1)
- HIPK3 (homeodomain interacting protein kinase 3)

Regulator: TOX4 (TOX high mobility group box family member 4)
